Organism: Homo sapiens
Source: miEAA, miRTarBase mature

microRNAs (53):
- hsa-miR-1-3p
- hsa-miR-106a-5p
- hsa-miR-124-3p
- hsa-miR-181c-3p
- hsa-miR-187-3p
- hsa-miR-196b-3p
- hsa-miR-197-3p
- hsa-miR-19a-3p
- hsa-miR-19b-3p
- hsa-miR-20b-5p
- hsa-miR-21-5p
- hsa-miR-2116-3p
- hsa-miR-224-5p
- hsa-miR-335-5p
- hsa-miR-342-3p
- hsa-miR-3609
- hsa-miR-3613-3p
- hsa-miR-3654
- hsa-miR-374c-5p
- hsa-miR-378a-3p
- hsa-miR-378b
- hsa-miR-378c
- hsa-miR-378d
- hsa-miR-378e
- hsa-miR-378f
- hsa-miR-378h
- hsa-miR-378i
- hsa-miR-3973
- hsa-miR-422a
- hsa-miR-4645-3p
- hsa-miR-4717-3p
- hsa-miR-4760-3p
- hsa-miR-4999-3p
- hsa-miR-5009-5p
- hsa-miR-520g-3p
- hsa-miR-520h
- hsa-miR-548ac
- hsa-miR-548ah-5p
- hsa-miR-548bb-3p
- hsa-miR-548d-3p
- hsa-miR-548h-3p
- hsa-miR-548z
- hsa-miR-6071
- hsa-miR-6505-3p
- hsa-miR-655-3p
- hsa-miR-6776-3p
- hsa-miR-6828-3p
- hsa-miR-6884-3p
- hsa-miR-6892-3p
- hsa-miR-7106-3p
- hsa-miR-767-3p
- hsa-miR-8058
- hsa-miR-92a-3p

microRNA set: HIPK3
